# Young adult onset (part 2 of 2)

Organism: Homo sapiens
Source: Human Phenotype Ontology gene annotations

Onset of disease at the age of between 16 and 40 years.

Genes with this phenotype in their diseases, continued:
- MFN2: multiple symmetric lipomatosis (OMIM:151800, 2/2)
- MFRP (membrane frizzled-related protein): isolated microphthalmia 5 (OMIM:611040, 4/4)
- MGME1: mitochondrial DNA depletion syndrome 11 (OMIM:615084)
- MICAL1: epilepsy, familial temporal lobe, 1 (OMIM:600512, 7/12)
- MMACHC: methylmalonic aciduria and homocystinuria type cblC (OMIM:277400, 4/172)
- MOG: narcolepsy 7 (OMIM:614250, 6/6)
- MORC2: Charcot-Marie-Tooth disease axonal type 2Z (OMIM:616688, 2/4)
- MOS: oocyte/zygote/embryo maturation arrest 20 (OMIM:620383, 3/3)
- MOV10L1: spermatogenic failure 73 (OMIM:619878, 2/2)
- MPV17: mitochondrial DNA depletion syndrome 6 (hepatocerebral type) (OMIM:256810, 3/3)
- MSH3: familial adenomatous polyposis 4 (OMIM:617100, 3/4)
- MSH4: spermatogenic failure 2 (OMIM:108420, 1/1); premature ovarian failure 20 (OMIM:619938, 2/2)
- MSH5: spermatogenic failure 74 (OMIM:619937, 4/4)
- MYBPC3: left ventricular noncompaction 10 (OMIM:615396, 5/6)
- MYH6: hypertrophic cardiomyopathy 14 (OMIM:613251, 1/1)
- MYL4: atrial fibrillation, familial, 18 (OMIM:617280, 5/5)
- MYPN: dilated cardiomyopathy 1KK (OMIM:615248, 3/8)
- MYZAP: cardiomyopathy, dilated, 2K (OMIM:620894, 3/4)
- NAA60: basal ganglia calcification, idiopathic, 9, autosomal recessive (OMIM:620786, 4/10)
- NAF1: pulmonary fibrosis and/or bone marrow failure syndrome, telomere-related, 7 (OMIM:620365, 4/5)
- NAGLU: Charcot-Marie-Tooth disease axonal type 2V (OMIM:616491, 4/18)
- NEFL (neurofilament light chain): Charcot-Marie-Tooth disease dominant intermediate G (OMIM:617882, 2/4)
- NEK8: polycystic kidney disease 8 (OMIM:620903, 2/19)
- NEXN: dilated cardiomyopathy 1CC (OMIM:613122, 1/9)
- NF1: spinal neurofibromatosis (OMIM:162210, 2/3)
- NF2: NF2-related schwannomatosis (OMIM:101000)
- NHLRC1: Lafora disease 2 (OMIM:620681, 1/17)
- NIT1: brain small vessel disease 4 (OMIM:621313, 5/9)
- NLRP2: oocyte/zygote/embryo maturation arrest 18 (OMIM:620332, 5/5)
- NLRP3: autosomal dominant nonsyndromic deafness 34 (OMIM:617772); keratitis fugax hereditaria (OMIM:148200, 4/33)
- NLRP5: oocyte/zygote/embryo maturation arrest 19 (OMIM:620333, 3/3)
- NLRP7: hydatidiform mole, recurrent, 1 (OMIM:231090, 5/5); oocyte/zygote/embryo maturation arrest 25 (OMIM:621471, 4/4)
- NOL3: myoclonus, familial, 1 (OMIM:614937, 5/11)
- NOTCH2NLC: oculopharyngodistal myopathy 3 (OMIM:619473, 3/7)
- NOTCH3: cerebral arteriopathy, autosomal dominant, with subcortical infarcts and leukoencephalopathy, type 1 (OMIM:125310, 3/7); autosomal recessive cerebral arteriopathy with subcortical infarcts and leukoencephalopathy 1 (OMIM:621295, 1/18)
- NPC1: Niemann-Pick disease, type C1 (OMIM:257220, 1/4)
- NPHP1: Senior-Loken syndrome 1 (OMIM:266900, 1/8)
- NPPA: atrial fibrillation, familial, 6 (OMIM:612201, 6/11)
- NPTX1: spinocerebellar ataxia 50 (OMIM:620158, 1/17)
- NR0B1: X-linked adrenal hypoplasia congenita (OMIM:300200, 3/3)
- NR2E3: retinitis pigmentosa 37 (OMIM:611131, 1/13)
- NR3C1 (nuclear receptor subfamily 3 group C member 1): glucocorticoid resistance (OMIM:615962, 1/1)
- NRAP: dilated cardiomopathy 2N (OMIM:621595, 3/7)
- NRL: retinitis pigmentosa 27 (OMIM:613750, 1/3)
- NT5C2 (5'-nucleotidase, cytosolic II): hereditary spastic paraplegia 45 (OMIM:613162, 4/10)
- NUP210L: spermatogenic failure 97 (OMIM:621057, 1/1)
- OBSCN: rhabdomyolysis, susceptibility to, 1 (OMIM:620235, 3/6)
- OPTN (optineurin): amyotrophic lateral sclerosis type 12 (OMIM:613435, 2/8)
- OXGR1: nephrolithiasis, calcium oxalate, 2, with or without nephrocalcinosis (OMIM:620374, 2/6)
- PABPC1L: oocyte/zygote/embryo maturation arrest 22 (OMIM:621093, 8/10)
- PANK2: pantothenate kinase-associated neurodegeneration (OMIM:234200, 2/14)
- PATL2: oocyte maturation defect 4 (OMIM:617743, 4/4)
- PAX4: maturity-onset diabetes of the young type 9 (OMIM:612225, 1/1)
- PCYT1A: Congenital Generalized Lipodystrophy Type 5 (OMIM:620680, 1/2)
- PDE11A: pigmented nodular adrenocortical disease, primary, 2 (OMIM:610475, 3/4)
- PDGFB: basal ganglia calcification, idiopathic, 5 (OMIM:615483, 5/16)
- PDGFRB: basal ganglia calcification, idiopathic, 4 (OMIM:615007, 3/6)
- PDHA2: spermatogenic failure 70 (OMIM:619828, 3/3)
- PFN1: Paget disease of bone 7 (OMIM:621600, 10/13)
- PKD2: polycystic kidney disease 2 (OMIM:613095, 1/1)
- PKHD1: polycystic kidney disease 4 (OMIM:263200, 3/16)
- PKP2: arrhythmogenic right ventricular dysplasia 9 (OMIM:609040)
- PLA2G6: autosomal recessive Parkinson disease 14 (OMIM:612953, 2/3)
- PLAAT3: lipodystrophy, familial partial, type 9 (OMIM:620683, 1/5)
- PLCZ1: spermatogenic failure 17 (OMIM:617214, 2/2)
- PLD4 (phospholipase D family member 4): Systemic Lupus Erythematosus 18 (OMIM:621369, 3/5)
- PLG: angioedema, hereditary, 4 (OMIM:619360)
- PLIN1: PLIN1-related familial partial lipodystrophy (OMIM:613877, 3/3)
- PLN: dilated cardiomyopathy 1P (OMIM:609909, 20/20)
- PMP22: hereditary neuropathy with liability to pressure palsies (OMIM:162500, 1/1)
- PMVK: porokeratosis 1, Mibelli type (OMIM:175800)
- PNLDC1: spermatogenic failure 57 (OMIM:619528, 4/4)
- PNPLA6: Oliver-McFarlane syndrome (OMIM:275400, 1/1)
- POF1B: premature ovarian failure 2B (OMIM:300604, 5/5)
- POGLUT1: autosomal recessive limb-girdle muscular dystrophy type 2R1 (OMIM:617232, 4/4)
- POLG: progressive external ophthalmoplegia with mitochondrial DNA deletions, autosomal recessive 1 (OMIM:258450, 1/1)
- POLRMT: combined oxidative phosphorylation deficiency 55 (OMIM:619743, 1/8)
- POPDC2: Cardiac Conduction Disease with or without Dilated Cardiomyopathy 2 (OMIM:621367, 4/6)
- POT1: pulmonary fibrosis and/or bone marrow failure syndrome, telomere-related, 8 (OMIM:620367, 2/4)
- PPARG: PPARG-related familial partial lipodystrophy (OMIM:604367, 2/3)
- PPOX: variegate porphyria (OMIM:176200, 1/1)
- PPP2R3C: spermatogenic failure 36 (OMIM:618420, 4/4)
- PRDM10: Birt-Hogg-Dube syndrome 2 (OMIM:620459, 1/1)
- PRDM16: left ventricular noncompaction 8 (OMIM:615373, 1/3)
- PRDX1: methylmalonic aciduria and homocystinuria type cblC (OMIM:277400, 4/172)
- PRDX3: spinocerebellar ataxia, autosomal recessive 32 (OMIM:619862, 3/5)
- PRKAG2: Wolff-Parkinson-White syndrome (OMIM:194200)
- PRKAR1A: pigmented nodular adrenocortical disease, primary, 1 (OMIM:610489, 1/5)
- PRKN: autosomal recessive juvenile Parkinson disease 2 (OMIM:600116, 7/10)
- PRLR: familial hyperprolactinemia (OMIM:615555, 3/3)
- PRNP: Huntington disease-like 1 (OMIM:603218, 11/11)
- PRPF4: retinitis pigmentosa 70 (OMIM:615922, 3/4)
- PRPF6: retinitis pigmentosa 60 (OMIM:613983, 2/2)
- PRPF8 (pre-mRNA processing factor 8): retinitis pigmentosa 13 (OMIM:600059)
- PRY: Y-linked spermatogenic failure 2 (OMIM:415000)
- PRY2: Y-linked spermatogenic failure 2 (OMIM:415000)
- PSAP: Parkinson disease 24, autosomal dominant, susceptibility to (OMIM:619491, 1/6)
- PTF1A: pancreatic agenesis 2 (OMIM:615935, 1/14)
- QRICH2: spermatogenic failure 35 (OMIM:618341, 2/2)
- RAB32: Parkinson disease 26, autosomal dominant, susceptibility to (OMIM:620923, 3/37)
- RAB39B: early-onset parkinsonism-intellectual disability syndrome (OMIM:311510, 2/7)
- RAB3A (RAB3A, member RAS oncogene family): Spinocerebellar ataxia 52 (OMIM:621535, 6/15)
- RAF1: dilated cardiomyopathy 1NN (OMIM:615916, 2/10)
- RBBP7: X-linked spermatogenic failure 9 (OMIM:301137, 2/2)
- RBM12: schizophrenia 19 (OMIM:617629, 14/15)
- RBM20: dilated cardiomyopathy 1DD (OMIM:613172, 3/3)
- RBMY1A1: Y-linked spermatogenic failure 2 (OMIM:415000)
- REEP1: hereditary spastic paraplegia 31 (OMIM:610250, 1/6)
- RELN: epilepsy, familial temporal lobe, 1 (OMIM:600512, 7/12)
- RET: multiple endocrine neoplasia type 2A (OMIM:171400, 1/2)
- RFXANK: MHC class II deficiency 2 (OMIM:620815, 1/16)
- RIGI (RNA sensor RIG-I): Singleton-Merten syndrome 2 (OMIM:616298, 2/11)
- RILPL1: oculopharyngodistal myopathy 4 (OMIM:619790, 2/2)
- RIPOR2: autosomal dominant nonsyndromic hearing loss 21 (OMIM:607017, 19/41)
- RP1: retinitis pigmentosa 1 (OMIM:180100, 8/19)
- RP1L1: occult macular dystrophy (OMIM:613587, 8/16)
- RP2: retinitis pigmentosa 2 (OMIM:312600, 4/24)
- RPGR: X-linked cone-rod dystrophy 1 (OMIM:304020, 10/10)
- RPL10L: spermatogenic failure 63 (OMIM:619689, 2/2)
- RPS19: Diamond-Blackfan anemia 1 (OMIM:105650, 2/10)
- RPS4Y2: Y-linked spermatogenic failure 2 (OMIM:415000)
- RRM1: progressive external ophthalmoplegia with mitochondrial dna deletions, autosomal recessive 6 (OMIM:620647, 1/5)
- RRM2B: progressive external ophthalmoplegia with mitochondrial DNA deletions, autosomal dominant 5 (OMIM:613077, 3/7)
- RTN2: hereditary spastic paraplegia 12 (OMIM:604805, 3/3)
- RYR2: catecholaminergic polymorphic ventricular tachycardia 1 (OMIM:604772, 1/4)
- SAMD7 (sterile alpha motif domain containing 7): macular dystrophy with or without cone dysfunction (OMIM:620762, 4/8)
- SCN1A: migraine, familial hemiplegic, 3 (OMIM:609634, 1/17)
- SCN4A: potassium-aggravated myotonia (OMIM:608390, 1/2)
- SCN5A: dilated cardiomyopathy 1E (OMIM:601154, 5/8)
- SCNN1G: Liddle syndrome 2 (OMIM:618114, 4/6)
- SDHD: pheochromocytoma/paraganglioma syndrome 1 (OMIM:168000, 22/49)
- SEC23B: congenital dyserythropoietic anemia type 2 (OMIM:224100, 8/33)
- SEC61A1: hyperuricemic nephropathy, familial juvenile type 4 (OMIM:617056, 1/4)
- SEPTIN12: spermatogenic failure 10 (OMIM:614822, 2/2)
- SERPING1: hereditary angioedema with C1Inh deficiency (OMIM:106100, 1/1)
- SERPINH1: preterm premature rupture of the membranes (OMIM:610504)
- SETX (senataxin): amyotrophic lateral sclerosis type 4 (OMIM:602433)
- SFTPA1: interstitial lung disease 1 (OMIM:619611, 1/4)
- SGCD: dilated cardiomyopathy 1L (OMIM:606685, 4/7)
- SGO1: chronic atrial and intestinal dysrhythmia (OMIM:616201, 9/17)
- SH3BP2: cherubism (OMIM:118400, 3/24)
- SHANK3: schizophrenia 15 (OMIM:613950, 3/4)
- SHOC1: spermatogenic failure 75 (OMIM:619949, 2/2)
- SLC17A9: porokeratosis 8, disseminated superficial actinic type (OMIM:616063)
- SLC19A2 (solute carrier family 19 member 2): thiamine-responsive megaloblastic anemia syndrome (OMIM:249270, 1/7)
- SLC19A3: biotin-responsive basal ganglia disease (OMIM:607483, 1/2)
- SLC25A4: progressive external ophthalmoplegia with mitochondrial DNA deletions, autosomal dominant 2 (OMIM:609283, 7/7)
- SLC26A1 (solute carrier family 26 member 1): hypersulfaturia (OMIM:620372, 1/1)
- SLC26A8: spermatogenic failure 3 (OMIM:606766, 3/3)
- SLC2A10: arterial tortuosity syndrome (OMIM:208050, 3/16)
- SLC34A2: pulmonary alveolar microlithiasis (OMIM:265100, 4/8)
- SLC37A4: congenital disorder of glycosylation, type IIw (OMIM:619525, 1/7)
- SLC39A14: hyperostosis cranialis interna (OMIM:144755)
- SLC44A4: hearing loss, autosomal dominant 72 (OMIM:617606)
- SLC4A1: hereditary spherocytosis type 4 (OMIM:612653, 1/1)
- SLC4A11: corneal dystrophy-perceptive deafness syndrome (OMIM:217400)
- SLC4A3: short QT syndrome 7 (OMIM:620231)
- SLC7A6OS: epilepsy, progressive myoclonic, 12 (OMIM:619191, 2/6)
- SLCO2A1: hypertrophic osteoarthropathy, primary, autosomal dominant (OMIM:167100, 2/2); hypertrophic osteoarthropathy, primary, autosomal recessive, 2 (OMIM:614441, 3/5)
- SMAD2: Loeys-Dietz syndrome 6 (OMIM:619656, 2/6)
- SMARCA4: (OMIM:620792, 4/7)
- SMN1: spinal muscular atrophy, type IV (OMIM:271150, 6/6)
- SMPD1: Niemann-Pick disease type B (OMIM:607616, 7/15)
- SMPX: myopathy, distal, 7, adult-onset, X-linked (OMIM:301075, 3/10)
- SNCA: autosomal dominant Parkinson disease 1 (OMIM:168601, 3/4)
- SNORD118: leukoencephalopathy with calcifications and cysts (OMIM:614561, 1/37)
- SOCS1: autoinflammatory syndrome with immunodeficiency (OMIM:619375, 2/10)
- SOHLH1: spermatogenic failure 32 (OMIM:618115, 2/2)
- SOX17: primary pulmonary hypertension 7 (OMIM:621248, 11/24)
- SOX9: 46,XX sex reversal 2 (OMIM:278850, 2/2)
- SPACA1 (sperm acrosome associated 1): spermatogenic failure 85 (OMIM:620490, 2/2)
- SPAG17: spermatogenic failure 55 (OMIM:619380, 2/2)
- SPATA22: Primary Ovarian Insufficiency 25 (OMIM:621002, 2/2); spermatogenic failure 96 (OMIM:621001, 3/3)
- SPG11 (SPG11 vesicle trafficking associated, spatacsin): amyotrophic lateral sclerosis type 5 (OMIM:602099, 13/23); hereditary spastic paraplegia 11 (OMIM:604360, 18/22); Charcot-Marie-Tooth disease axonal type 2X (OMIM:616668)
- SPG7: hereditary spastic paraplegia 7 (OMIM:607259, 2/3)
- SPINK2: spermatogenic failure 29 (OMIM:618091, 2/2)
- SPRY2: IgA nephropathy, susceptibility to, 3 (OMIM:616818)
- SPTAN1: neuronopathy, distal hereditary motor, autosomal dominant 11 (OMIM:620528, 4/11); spastic paraplegia 91, autosomal dominant, with or without cerebellar ataxia (OMIM:620538, 2/22)
- SPTLC2: neuropathy, hereditary sensory and autonomic, type 1C (OMIM:613640, 2/4)
- SRPK3: intellectual developmental disorder, X-linked 114 (OMIM:301134, 1/8)
- SSBP1 (single stranded DNA binding protein 1): optic atrophy 13 with retinal and foveal abnormalities (OMIM:165510, 3/18)
- SSX1: spermatogenic failure, X-linked, 5 (OMIM:301099, 6/6)
- STAG3: premature ovarian failure 8 (OMIM:615723, 5/5)
- STK33: spermatogenic failure 93 (OMIM:620849, 4/4)
- STOX1: Preeclampsia/Eclampsia 4 (OMIM:609404)
- STRC: spermatogenic failure 7 (OMIM:612997, 2/2)
- STT3A (STT3 oligosaccharyltransferase complex catalytic subunit A): congenital disorder of glycosylation, type Iw, autosomal dominant (OMIM:619714, 6/16)
- SUFU (SUFU negative regulator of hedgehog signaling): basal cell nevus syndrome 2 (OMIM:620343, 1/2)
- SUN5: spermatogenic failure 16 (OMIM:617187, 8/8)
- SYCE1: spermatogenic failure 15 (OMIM:616950, 4/4)
- SYCP2: spermatogenic failure 1 (OMIM:258150, 4/4)
- SYCP2L: premature ovarian failure 24 (OMIM:620840, 2/2)
- SYCP3: spermatogenic failure 4 (OMIM:270960, 2/2)
- TAF4: intellectual developmental disorder, autosomal dominant 73 (OMIM:620450, 1/1)
- TAF4B: spermatogenic failure 13 (OMIM:615841, 4/4)
- TBC1D24 (TBC1 domain family member 24): autosomal dominant nonsyndromic hearing loss 65 (OMIM:616044, 19/19)
- TBC1D32: retinitis pigmentosa 100 (OMIM:621280, 3/4)
- TBP: spinocerebellar ataxia type 17 (OMIM:607136, 6/9)
- TBX18: congenital anomalies of kidney and urinary tract 2 (OMIM:143400, 1/12)
- TBX3: ulnar-mammary syndrome (OMIM:181450, 1/3)
- TBXAS1 (thromboxane A synthase 1): ghosal hematodiaphyseal dysplasia (OMIM:231095, 1/1)
- TDRD9: spermatogenic failure 30 (OMIM:618110, 5/5)
- TECRL: catecholaminergic polymorphic ventricular tachycardia 3 (OMIM:614021, 2/3)
- TENM4: tremor, hereditary essential, 5 (OMIM:616736, 11/21)
- TERB1: spermatogenic failure 60 (OMIM:619646, 2/2)
- TERB2: spermatogenic failure 59 (OMIM:619645, 3/3)
- TERT (telomerase reverse transcriptase): dyskeratosis congenita, autosomal dominant 2 (OMIM:613989, 2/6)
- TEX11: spermatogenic failure, X-linked, 2 (OMIM:309120, 7/7)
- TEX14: spermatogenic failure 23 (OMIM:617707, 2/2)
- TEX15: spermatogenic failure 25 (OMIM:617960, 3/3)
- TGFB3: arrhythmogenic right ventricular dysplasia 1 (OMIM:107970, 1/2)
- TGFBI: epithelial basement membrane dystrophy (OMIM:121820, 5/7)
- THAP1: torsion dystonia 6 (OMIM:602629, 12/28)
- THSD4: aortic aneurysm, familial thoracic 12 (OMIM:619825, 3/12)
- TIA1: amyotrophic lateral sclerosis 26 with or without frontotemporal dementia (OMIM:619133, 1/9)
- TIE1 (tyrosine kinase with immunoglobulin like and EGF like domains 1): lymphatic malformation 11 (OMIM:619401, 1/3)
- TIMP3: Sorsby fundus dystrophy (OMIM:136900)
- TINF2 (TERF1 interacting nuclear factor 2): dyskeratosis congenita, autosomal dominant 3 (OMIM:613990, 4/12)
- TLCD3B: cone-rod dystrophy 22 (OMIM:619531, 3/4)
- TMEM216: retinitis pigmentosa 98 (OMIM:620996, 1/55)
- TMEM43: arrhythmogenic right ventricular dysplasia 5 (OMIM:604400)
- TNC: autosomal dominant nonsyndromic hearing loss 56 (OMIM:615629)
- TNF: immunodeficiency 127 (OMIM:620977, 2/2)
- TNFAIP3: autoinflammatory syndrome, familial, Behcet-like 1 (OMIM:616744, 1/11)
- TNNC1: dilated cardiomyopathy 1Z (OMIM:611879, 5/8); hypertrophic cardiomyopathy 13 (OMIM:613243, 1/4)
- TNNI3: dilated cardiomyopathy 2A (OMIM:611880, 2/2); dilated cardiomyopathy 1FF (OMIM:613286, 1/5)
- TNNT1: nemaline myopathy 5C, autosomal dominant (OMIM:620389, 1/8)
- TNNT2: dilated cardiomyopathy 1D (OMIM:601494, 3/12); hypertrophic cardiomyopathy 2 (OMIM:115195, 2/4)
- TP63: premature ovarian failure 21 (OMIM:620311, 15/15)
- TPM1: dilated cardiomyopathy 1Y (OMIM:611878, 8/20)
- TRDN: catecholaminergic polymorphic ventricular tachycardia 1 (OMIM:604772, 1/4)
- TREM2 (triggering receptor expressed on myeloid cells 2): polycystic lipomembranous osteodysplasia with sclerosing leukoencephalopathy 1 (OMIM:221770, 6/6)
- TRIM32: autosomal recessive limb-girdle muscular dystrophy type 2H (OMIM:254110, 2/2)
- TRIP13: oocyte maturation defect 9 (OMIM:619011, 5/5)
- TRMT5: combined oxidative phosphorylation defect type 26 (OMIM:616539, 1/2)
- TRPC6: focal segmental glomerulosclerosis 2 (OMIM:603965)
- TRPM3: cataract 50 with or without glaucoma (OMIM:620253, 8/29)
- TRPV4: Femur Head Necrosis (OMIM:617383, 4/4); Charcot-Marie-Tooth disease axonal type 2C (OMIM:606071, 6/41)
- TRRAP: hearing loss, autosomal dominant 75 (OMIM:618778, 2/2)
- TSGA10: spermatogenic failure 26 (OMIM:617961, 1/1)
- TTBK2: spinocerebellar ataxia type 11 (OMIM:604432, 12/20)
- TTLL5: cone-rod dystrophy 19 (OMIM:615860, 2/5)
- TUBA1C: oocyte/zygote/embryo maturation arrest 24 (OMIM:621232, 2/2)
- TUBA4A: spastic ataxia 11, autosomal dominant (OMIM:621226, 12/24); oocyte/zygote/embryo maturation arrest 23 (OMIM:621231, 5/7)
- TUBB4A: torsion dystonia 4 (OMIM:128101, 5/8)
- TULP3: hepatorenocardiac degenerative fibrosis (OMIM:619902, 7/15)
- TYROBP: polycystic lipomembranous osteodysplasia with sclerosing leukoencephalopathy 1 (OMIM:221770, 6/6)
- UBAP1L: Zeitz-Han retinal dystrophy (OMIM:621558, 8/15)
- UBIAD1: Schnyder corneal dystrophy (OMIM:121800)
- UBQLN2: amyotrophic lateral sclerosis type 15 (OMIM:300857, 15/35)
- UMOD: familial juvenile hyperuricemic nephropathy type 1 (OMIM:162000, 50/89)
- USP26: spermatogenic failure, X-linked, 6 (OMIM:301101, 2/2)
- USP48: hearing loss, autosomal dominant 85 (OMIM:620227, 1/8)
- USP9Y: Y-linked spermatogenic failure 2 (OMIM:415000)
- VAMP1: spastic ataxia 1 (OMIM:108600)
- VAPB: amyotrophic lateral sclerosis type 8 (OMIM:608627, 8/16)
- VCL: dilated cardiomyopathy 1W (OMIM:611407, 2/3)
- VCP: Charcot-Marie-Tooth disease type 2Y (OMIM:616687, 1/5)
- VCY (variable charge Y-linked): Y-linked spermatogenic failure 2 (OMIM:415000)
- VEZF1: cardiomyopathy, dilated, 100 (OMIM:620247, 3/8)
- VHL: von Hippel-Lindau disease (OMIM:193300)
- VPS11: dystonia 32 (OMIM:619637, 1/1)
- VPS13A: VPS13A-related neurodegenerative disease (OMIM:200150, 1/2)
- VPS13C: autosomal recessive early-onset Parkinson disease 23 (OMIM:616840, 2/3)
- VPS13D: autosomal recessive cerebellar ataxia-saccadic intrusion syndrome (OMIM:607317, 8/12)
- VPS16: dystonia 30 (OMIM:619291, 4/18)
- VSX1: keratoconus 1 (OMIM:148300)
- WASHC5: hereditary spastic paraplegia 8 (OMIM:603563, 7/10)
- WDR19: spermatogenic failure 72 (OMIM:619867, 1/1)
- WEE2: oocyte maturation defect 5 (OMIM:617996, 4/4)
- WFDC2: bronchiectasis and nasal polyposis (OMIM:620984, 3/9)
- WRN: Werner syndrome (OMIM:277700, 1/1)
- XKRY: Y-linked spermatogenic failure 2 (OMIM:415000)
- XRCC2: premature ovarian failure 17 (OMIM:619146, 1/1)
- YEATS2: epilepsy, familial adult myoclonic, 4 (OMIM:615127, 10/13)
- ZFP36L2: oocyte maturation defect 13 (OMIM:620154, 2/2)
- ZMYND15: spermatogenic failure 14 (OMIM:615842, 3/3)
- ZNF408: retinitis pigmentosa 72 (OMIM:616469, 2/3)
- ZP1: female infertility due to zona pellucida defect (OMIM:615774, 4/4)
- ZP3: oocyte maturation defect 3 (OMIM:617712, 6/6)
- ZPBP (zona pellucida binding protein): spermatogenic failure 66 (OMIM:619799, 1/1)
- ZSWIM7: spermatogenic failure 71 (OMIM:619831, 4/4)

Further genes annotated to more specific terms (105):
KCNJ2 JAK2 SOST PSEN1 B4GALNT1 PTEN ETFB HROB SLC12A5 GRN CHRNA2 KCNE1 TOR1AIP1 DNM1L RAX2 SEMA3A RRAGD RNF216 TP53 SYNJ1 GFAP XRCC1 HGSNAT RNASEH1 CLCN2
SELENBP1 GPIHBP1 GATA2 PRRT2 MYH7 CHCHD10 ERCC6L2 KCNH2 DNAJC3 EIF2AK2 MFSD8 SERPINA1 SCARB2 DSP CARD9 TPP1 TLR7 GDAP2 NAGA HTRA1 SAMD9L ALG10B THAP11 SCN3B P2RX2
TRNT1 POPDC1 SLC22A12 LIG3 SLC4A4 PSEN2 UNC13D CFH TTN CEBPE ETFA EPCAM INS CLN3 CNNM2 B2M SPTLC1 STAT1 ETFDH CHRNA1 POLG2 ATXN3 NDUFS2 PRKRA ATP6AP2
KCNJ11 SMN2 TWNK RFC4 TMEM126B NRCAM DGKE CYP27A1 YARS1 ESR2 H6PD SNTA1 FIG4 CAV3 MME PMP2 PIK3R5 KCTD17 LHB TLR8 HSPB1 CSF1R LBR KCNA5 ANXA11
PRPH2 ENG KCNJ5 REEP6 WNT4

Identifier: HP:0011462
Parent terms: is a Adult onset
Child terms with annotated genes: Early young adult onset (73); Intermediate young adult onset (22); Late young adult onset (46)
